# Adenoma of large intestine

Organism: Homo sapiens
Source: DisGeNET, all sources
Class: Neoplastic Process

Score 0.1 to 0.3 (75):
APC, GREM1, BMP4, CDH3, SLCO2A1, CASC8, ATF1, BMP5, KLF5, MYRF, TMEM258, CCND2, CHD1, COL4A2, CTNNB1, LPAR1, FKBP5, GRM7, GSTM1, KRAS, LAMA5, LAMC1, LRP1, SMAD3, SMAD6,
SMAD7, SMAD9, MT-CO2, MTHFR, MUTYH, POU5F1B, PTGS2, ATXN2, TCF7L2, TP53, TRPC6, VDR, MZF1, POLD3, CHRDL2, PNKD, RTEL1, TET2, TTC22, PLEKHG6, ZMIZ1, PREX1, NXN, HHIP, UTP23,
TOX2, RHPN2, TANC1, BOC, SLC25A26, PIGU, RIPOR3, VTI1A, ZMIZ1-AS1, POU2AF2, FMN1, SLC6A18, LINC00511, CDKN2B-AS1, MZF1-AS1, TMEM238L, RTEL1-TNFRSF6B, PCAT1, PITX1-AS1, TMEM220-AS1, CCAT2, OSMR-DT, LINC01500, CCND2-AS1, MTCO2P12

Score below 0.1, mostly text-mined (377):
CD44, POLD1, POLE, NAT2, CYP2C9, HRAS, MTR, ODC1, VEGFA, CDKN2A, CRP, NQO1, EGFR, EPHX1, GSTP1, GSTT1, NAT1, BCL2, MLH1, MUC2, TYMS, UGT1A6, MIR21, BAG1, BRAF,
CEACAM5, CYP1A1, CYP1A2, ERCC2, MGMT, MMP7, NTHL1, OGG1, PPARG, AURKA, TGFB1, XRCC1, HPGDS, RETREG1, ADH1C, NR0B1, ALDH2, ALOX15, APOE, TSPO, CALR, CASR, CDX2, CEACAM3, COL2A1,
COX8A, CPOX, CYP7A1, CYP24A1, DNMT3B, EGF, ESR1, MTOR, GPX2, CXCL1, HIF1A, HPGD, IGF1, IGF2, IL6, IL10, IL17A, INSR, LEP, LEPR, MET, MMP1, MPZ, MRC1, MSH2,
MT-CO1, MTRR, MUC5AC, MUC6, MYC, NFE2L2, OGN, PCNA, PMP22, PTGS1, SELENOP, SLC10A2, FSCN1, SPP1, TRIM21, SULT1A1, TIMP1, TNF, TWIST1, XRCC3, LGR5, PROM1, COX5A, CLOCK, RASSF2,
AKR1A1, CHEK2, REG4, MIR137, MIR148A, MIR135B, ACTB, ADH1B, PARP1, AGER, AKT1, AKT2, ALCAM, ALDH1A1, ALOX12, ALOX5, APEX1, AR, ARNT, STS, ASCL2, ATM, ATP2A3, BAAT, CCND1,
BCL2L1, BCL3, CEACAM1, BHMT, CA8, CAT, RUNX3, CD58, CD68, CD74, CDH1, CDH2, CEACAM7, CHRM3, ABCC2, CSE1L, CTLA4, CYP2D6, CYP2E1, DCC, DCN, DDB2, DRD2, DVL2, E2F4,
EEF1G, EPHA1, EPHB2, EPS8, ERCC1, ESR2, ETS1, ETV4, EZH2, FAP, FASN, EFEMP1, FEN1, FGFR4, FHIT, FOXF2, FRZB, GABPA, GCG, GDF1, GH1, GHR, GCLC, GCLM, GLI1,
GLP1R, GLS, GNAS, GOT2, GPT, GSTA1, MSH6, HFE, HGD, HIC1, HLA-A, HMGB1, IHH, IL1B, CXCL8, IL13, IRS1, ITGA4, KNG1, LCN2, LGALS1, LGALS3, LIG3, LOX, CYP4F3,
EPCAM, MAL, MECP2, MMP3, MMP9, MMP13, MPO, MSI1, MSR1, MTAP, MUC1, MYOD1, PFKFB3, ABCB1, PLA2G1B, PLA2G2A, PLAU, PLG, POLB, POU5F1, PPARD, PSG2, PSMD10, TAS2R38, PTPRM,
PVR, RARRES2, REN, RNH1, SNORD15A, RPE65, RRAS, CXCL5, CXCL12, SEMA3F, MAP2K4, SFRP1, SFRP2, SHH, SHMT1, SLC2A1, SLC19A1, SLIT3, SNAI1, SOD2, SPARC, SPINK1, STK11, TEAD4, TFDP2,
TFF3, THBS2, TXNRD1, UVRAG, VIM, CORO2A, WNT6, XBP1, XPA, XPC, CXCR4, PLA2G6, IFITM1, TP63, IRS2, SOCS3, PRC1, EXO1, PTTG1, KLF4, NHERF1, ABCG2, PTGES, RBM39, PRDX6,
SLC23A2, SLC23A1, FGF19, NAMPT, ATP6AP2, SEMA3A, NDRG1, PRMT5, NPRL2, SEPTIN9, PPP1R13L, POLR1G, MTMR11, CKAP4, DIDO1, WDHD1, RASSF1, FZD10, PTGDR2, TRAK1, TPX2, TBC1D9, SIRT1, POFUT1, AMACR,
FJX1, KLK5, BACE2, INTS6, DKK3, PYCARD, PRSS50, RRM2B, IL22, TAS2R16, FOXP3, NAT8B, LUC7L3, TM6SF2, SHC3, FTHL17, ING3, FBXW7, TENT5A, EIF5A2, NDRG2, CCAR2, IL21, AFAP1, ALX4,
SOX17, FTO, EHMT1, DSN1, PPP1R2C, WNT10A, TXNDC5, USP44, ACRBP, SNORD35B, SNORD14B, SNORD14C, SNORD14D, SNORD14E, SLC25A21, CTU1, IL33, TMEM54, OSBPL1A, LRG1, AGAP3, SLCO6A1, MUCL3, CACUL1, IL23R,
SKA3, TAS2R50, MACC1, GSTK1, ZNF582-DT, ACF, MIR17, MIR212, MIR17HG, PRKCQ-AS1, MIR378A, HNP1, MIR497, SNORA21, POU5F1P3, POU5F1P4, MIR532, MIR638, HPP1, ZGLP1, CD24, MIR1288, MIR1290, SNHG16, SATB1-AS1,
RN7SL263P, H3P10

UMLS: C1302401
